Organism: Mus musculus
Source: MSigDB 2026.2.Mm, GO biological process

Members (49):
Anxa2, Ap3b1, Atf2, Atf4, C5ar1, Creb1, Enpp1, Flna, Foxe3, Hltf, Med1, Ncbp1, Ncbp2, Ncbp3, Ncoa1, Ncoa2, Nfkbiz, Nr1h2, Nr1h3, Polr2a, Pparg, Rara, Rxra, Rxrb, S100a10,
Sp1, Srebf1, Stat3, Taf1, Taf10, Taf11, Taf12, Taf13, Taf2, Taf3, Taf4, Taf4b, Taf5, Taf6, Taf7, Taf8, Taf9, Tbp, Tfcp2, Thra, Thrb, Vdr, Zbtb1, Zic3

Gene list: GOBP_MRNA_TRANSCRIPTION_BY_RNA_POLYMERASE_II
mRNA transcription by RNA polymerase II
Exact source: GO:0042789
